Organism: Dictyostelium discoideum
Source: Gene Ontology annotations
Aspect: molecular function
Evidence codes: IBA biological aspect of ancestor; IEA electronic annotation; IPI physical interaction

Genes annotated directly (7):
- DDB_G0292312 (hypothetical protein): enables, IPI with culE PMID:25341530
- fpaB-2 (cytosolic glycoprotein FP21): enables, IPI with culE PMID:25341530; IBA; IEA
- fpaA (cytosolic glycoprotein FP21): enables, IPI with culE PMID:25341530; IBA; IEA
- anapc11 (anaphase promoting complex subunit 11): enables, IEA; IBA
- nedd8 (ubiquitin-like protein Nedd8): enables, IPI with culE PMID:25341530
- rbx1 (hypothetical protein): enables, IPI with culE PMID:25341530; IBA
- fpaB-1 (cytosolic glycoprotein FP21): enables, IPI with culE PMID:25341530; IBA; IEA

Genes annotated directly: enables, IBA (7):
- DDB_G0269022 (hypothetical protein)
- DDB_G0272016 (hypothetical protein)
- DDB_G0274961 (hypothetical protein)
- DDB_G0284369 (DUF298 family protein)
- DDB_G0284889 (hypothetical protein)
- DDB_G0285813 (hypothetical protein)
- DDB_G0290025 (hypothetical protein)

GO term: cullin family protein binding
Binding to a member of the cullin family, hydrophobic proteins that act as scaffolds for ubiquitin ligases (E3).
Identifier: GO:0097602
Parent terms: is a protein binding
